Organism: Homo sapiens
Source: Rat Genome Database disease ontology annotations
Evidence codes: IAGP association of genotype and phenotype

Genes annotated directly (9):
- ANKH (ANKH inorganic pyrophosphate transport regulator): IAGP from ClinVar PMID:25741868
- DEAF1 (DEAF1 transcription factor): IAGP from ClinVar PMID:25741868
- DLAT (dihydrolipoamide S-acetyltransferase): IAGP from ClinVar PMID:25741868
- FOXG1 (forkhead box G1): IAGP from ClinVar PMID:1356269
- GABRG2 (gamma-aminobutyric acid type A receptor subunit gamma2): IAGP from ClinVar PMID:25741868
- ITPA (inosine triphosphatase): IAGP from ClinVar PMID:25741868
- KIF1A (kinesin family member 1A): IAGP from ClinVar PMID:25265257
- NGLY1 (N-glycanase 1): IAGP from ClinVar PMID:24651605
- WDR73 (WD repeat domain 73): IAGP from ClinVar PMID:25741868

Further genes annotated to more specific terms (3):
- ACO2 (aconitase 2)
- KREMEN1 (kringle containing transmembrane protein 1)
- NKX2-1 (NK2 homeobox 1)

Disease: Athetosis
A dyskinesia characterized by an inability to maintain the fingers, toes, tongue, or other body parts in a stable position, resulting in continuous slow, sinusoidal, and flowing involuntary movements. This condition is frequently accompanied by CHOREA, where it is referred to as choreoathetosis. Athetosis may occur as a manifestation of BASAL GANGLIA DISEASES or DRUG TOXICITY. (From Adams et al., Principles of Neurology, 6th ed, p76)
Identifier: DOID:9008739
Synonyms: Athetoid Movement; Athetoid Movements; Athetoses; Hammond's Disease; Hammond Disease
Parent terms: is a Dyskinesias
Child terms with annotated genes: infantile cerebellar-retinal degeneration (2); Brain-Lung-Thyroid Syndrome (1)
